ZNF764 (zinc finger protein 764)
Homo sapiens, ChEA3 tissue library, hematopoietic

Content: genes co-expressed with the factor in samples of this tissue

Co-expressed genes (300):
C2orf69P3, RP11-2A1.1, SLC71A3P, SULT1C2, RP11-197B12.1, AC087650.1, ARL2BPP10, RP11-14I17.1, ZNF230, AC093850.1, RABGEF1, RP11-316K19.3, SCNN1D, PGAM1P7, MTND1P11, NDUFB4P4, OFD1P3Y, RP11-288H12.3, CTC-352P4.1, RP11-265D19.6, KCNH7, RP11-21C4.4, ELK2BP, RP11-204M4.1, TIAM2,
SLC26A8, TARDBPP1, CCNI2, OPN1MW, CTC-250P20.2, NPFFR1, MSANTD1, TMC4, NAA30, CLEC3A, COX6B1P1, RP11-548K12.5, YOD1, RP11-382H24.2, RP11-643N23.2, WI2-2334D6.1, HNRNPA1P28, RPSAP36, PSAT1P1, KNOP1, TMEM184A, ZNF556, MASP1, BUD31P2, CLUHP4,
RP11-10E6.1, TET1P1, AP5S1, DUOX1, GAPDHP54, MTND2P22, PIGHP1, CTD-2542C24.3, HEY1, CTC-412M14.5, VN1R110P, NID2, LDHAP2, PDE4C, DYNLL1P7, LINC03042, RP5-961K14.2, G6PC1, RP11-728C8.1, STMND1, RBMS3, PSMC1P4, MOGAT3, RP11-205M3.1, MAPK8IP2,
CABP4, AL355480.4, DCC, PSMC1P9, KSR2, NUDT22, KMT5C, TTC16, FBXO40, VASH2, RPSAP52, TYW3, FER1L5, DOP1B, ZNRF3, ZFP42, FAM227A, MIMS1, TMEM191C, RP4-736I12.1, IZUMO1, TARDBP, NMRAL1, FOXO1B, FBLIM1,
NPAP1P2, RNF207, RP11-106J23.1, RP11-268P4.2, ZNF747, GLOD5, BLOC1S2P1, PLXDC1, GFOD3P, ICE2P1, IGHV1OR16-3, EPHA10, C1QL3, RP11-379J13.1, CARS2, AC000111.4, STAC2, SLC47A1, TNNT2, BNIP3P7, MAGOH3P, TCF7L2, DEFB123, TPT1P9, ZNF93,
HAMP, DSEL, LRIT2, RP11-123M21.2, RP11-307L3.2, ZNF675, FUNDC1, MPC1L, ZNF726, CTD-3138B18.4, AP006285.1, AP006285.2, ANO6, RP11-267N12.2, RP11-515C16.7, HSPE1P4, MKRN3, TEKT2, TBC1D17, RP11-553P9.1, DNAJC19P1, SLC7A5P2, GBP6, ZNF771, GABPB1,
USP7, CDK5R1, HERC2P7, TRPV3, OAZ3, MTND2P17, CEP170, MCHR2, GSPT2, ALDH1L1, RP11-364P2.2, RP11-366M4.1, RLBP1, SLC44A3-AS1, EEF1A1P17, SYT12, RERG, KIF6, MS4A10, ZIM3, LINC02210, WNT2B, HNRNPA1P37, GRAMD2A, NOL9,
PROM2, MAP3K12, ZCCHC9, RP11-572F4.1, TERB1, ELF3, RP11-889L3.1, LARP4B, SV2C, KLHL27, KLB, TUBA5P, EML1, RBM26, PABPC1P11, HERC2P8, TOX2, AC136352.3, HERC2P5, PROSER3, MYADML, MMP13, KATNBL1P3, RPL7P32, PNPT1,
TIPE3, FRG2FP, TMEM143, TRIM7, RNF222, LYPD5, RNF138P1, GIPR, CRYBG2, ZNF17, ANKRD30BP2, ZNF850, RP11-712B9.6, RP11-619A10.1, PPP1R10, RP11-548K12.2, SLC30A2, LINC00674, TOX3, HSPA8P19, PCDHGA1, DMWD, DENND2A, PLD6, FEN1P1,
CCP110, ZNF385C, TSLIG3C, GGT6, EXD1, EEF1A1P6, RP4-545C24.5, BEND2, RPL31P56, GOLGA2P9, RP11-1084A12.1, RTN1, NANOS1, AC073135.3, RP11-804M7.1, FKBP14, OR8S1, RP11-450H5.4, PTGR2, APBA3, RP11-510N19.3, RPL5P28, HSD17B13, KSR1P1, USP9YP8,
RGS17, RP11-485B17.12, BNIP3P39, ZNF382, CT47A6, RP1-37N7.7, TSPY21P, CTD-2057D4.2, AC087651.1, GS1-388B5.8, RP11-17E15.1, AC005042.1, AC006499.9, AC007322.5, AC008622.1, AC008641.1, AC011380.1, AC012363.1, AC016734.1, AC018902.1, AC022210.1, AC026449.1, AC055866.1, AC069499.1, AC073130.2,
AC091304.1, AC098784.1, AC104581.1, AC105009.1, AC126407.1, AL049872.1, AL138751.1, AL158839.1, AL356135.1, AP001888.1, CR759815.1, CR847794.1, CT476828.15, CT476828.7, CT476828.8, CTD-2031P19.4, GU182354.5, GU182358.3, HCG19P, IGHD1-1, IGHD1-14, IGHD1-20, IGHD1-26, IGHD1-7, IGHD1OR15-1A
